Organism: Homo sapiens
Source: MSigDB 2026.2.Hs, Human Phenotype Ontology

Members (15):
- ATP6V1B2 (ATPase H+ transporting V1 subunit B2)
- BCOR (BCL6 corepressor)
- BMP2 (bone morphogenetic protein 2)
- BMPR1B (bone morphogenetic protein receptor type 1B)
- CEP295 (centrosomal protein 295)
- CHSY1 (chondroitin sulfate synthase 1)
- GDF5 (growth differentiation factor 5)
- HNRNPR (heterogeneous nuclear ribonucleoprotein R)
- IPO8 (importin 8)
- KCNN3 (potassium calcium-activated channel subfamily N member 3)
- MAP3K20 (mitogen-activated protein kinase kinase kinase 20)
- PIGL (phosphatidylinositol glycan anchor biosynthesis class L)
- SMARCA2 (SWI/SNF related BAF chromatin remodeling complex subunit ATPase 2)
- TBC1D24 (TBC1 domain family member 24)
- ZRSR2 (zinc finger CCCH-type, RNA binding motif and serine/arginine rich 2)

Gene set: HP_ABNORMAL_SECOND_TOE_MORPHOLOGY
Abnormal second toe morphology. An anomaly of the second toe. [https://orcid.org/0000-0002-0736-9199]
Exact source: HP:0010319
